Set: Peptidase C2, calpain, large subunit, domain III
Species: Homo sapiens
Database: Harmonizome dataset InterPro Predicted Protein Domain Annotations
Link: https://www.ebi.ac.uk/interpro/entry/IPR022682
Set type: protein domain
Association: protein-protein domain associations by sequence similarity to domain signatures
Measurement: association by computational motif search

Genes (13):
CAPN1 CAPN10 CAPN11 CAPN12 CAPN13 CAPN14 CAPN2 CAPN3 CAPN5 CAPN6 CAPN7 CAPN8 CAPN9
